Regulator: MCM3 (minichromosome maintenance complex component 3)
Species: Homo sapiens
Database: RegNetwork

Targets (27):
STAT1 PPP2R1B MCM2 CDC6 MCM3AP RAD52 ORC2 CDC5L ORC1 ORC4 PPP2R1A SUPT16H MCM5 MCM6 DBF4 CDC7 MCM10 CDC45 ORC6 POLR2A MCM7 ORC3 PLK1 ORC5 HAUS1
CDK2 MCM4
